negative regulation of transforming growth factor beta production
Bos taurus, Gene Ontology annotations

Any process that stops, prevents, or reduces the frequency, rate, or extent of production of transforming growth factor-beta.

Identifier: GO:0071635
Synonyms: negative regulation of TGF-B production; negative regulation of TGF-beta production; negative regulation of TGFB production; negative regulation of TGFbeta production; negative regulation of transforming growth factor-beta production
Parent terms: is a negative regulation of cytokine production; is a regulation of transforming growth factor beta production
Regulates: negatively regulates transforming growth factor beta production
Child terms with annotated genes: negative regulation of transforming growth factor beta1 production (4); negative regulation of transforming growth factor beta2 production (1)
Aspect: biological process
Evidence codes: IEA electronic annotation

Genes annotated directly (1):
- FN1 (fibronectin 1): involved in, IEA

Further genes annotated to more specific terms (4):
GATA6, LAPTM4B, TSKU, TYROBP
